Organism: Mus musculus
Source: Gene Ontology annotations
Aspect: biological process
Evidence codes: IBA biological aspect of ancestor; IDA direct assay; IEA electronic annotation; IMP mutant phenotype; ISO sequence orthology

Genes annotated directly (3):
- Stau1 (staufen double-stranded RNA binding protein 1): involved in, IBA
- Stau2 (staufen double-stranded RNA binding protein 2): involved in, IBA; ISO; IEA
- Kif5c (kinesin family member 5C): involved in, IDA PMID:34260917; IMP PMID:34260917

GO term: anterograde dendritic transport of messenger ribonucleoprotein complex
The directed movement of a messenger ribonucleoprotein complex along microtubules in nerve cell dendrites towards the postsynapse.
Identifier: GO:0098964
Synonyms: anterograde dendritic transport of mRNA RNP complex
Parent terms: is a anterograde dendritic transport
